microRNA set: fructose 1,6-bisphosphate metabolic process (GO:0030388)
Species: Mus musculus
Database: miEAA, GO Annotations indirect mature

microRNAs (19):
mmu-miR-149-5p mmu-miR-139-5p mmu-miR-1983 mmu-miR-410-3p mmu-miR-546 mmu-miR-1192 mmu-miR-495-3p mmu-miR-1195 mmu-miR-34b-5p mmu-miR-15a-5p mmu-miR-335-5p mmu-miR-466l-3p mmu-miR-344e-3p mmu-miR-122-5p mmu-miR-1188-5p mmu-miR-541-5p mmu-miR-344d-3p mmu-miR-3089-5p mmu-miR-412-3p
